Organism: Homo sapiens
Source: Enrichr library Rummagene signatures
Set type: gene sets mined from supplementary tables of open-access papers
Resource: https://rummagene.com/

Labelled up (20):
AGRN, ARRDC3, B4GALNT4, CD69, DNTT, EGR1, EGR2, EGR4, ETV5, FOS, JUN, NKAIN4, NR4A1, NR4A3, NSG1, PTPRF, RAG1, RNF125, SCN3B, SGK1

Gene list: PMC4546578-pone.0135958.s005.docx-0-2 Log Fold Up And Down Regulated Genes In Microarray Of MOLT-4 Cells Under Microgravity 3
Study: PMC4546578
